# HCC-827

Organism: Homo sapiens
Source: Harmonizome dataset COSMIC Cell Line Gene Mutation Profiles
Set type: cell line
Association: gene-cell line associations by mutation of gene in cell line
Measurement: gene mutation by data aggregation

Genes (293):
TCF4 NFATC1 AKAP11 SLC4A4 CFLAR ZSCAN25 RAB40B SBF1 PRDM13 WDFY3 SLC2A1 RYR1 GABRA3 KRABD3 CASR CACNB2 FMN2 CD22 FGF4 HNRNPCL1 S1PR1 ZDHHC6 C4A WDR44 SATB1
SSR1 SLC52A1 AHNAK2 RBP4 BRDT LOXHD1 CDCA5 MLYCD MUC2 TP53I3 PDE4DIP CNTN2 CFAP97 TNXB LRP2 IGSF21 ABCB5 CABIN1 REXO1L1P ADGRV1 LRRIQ4 SCN8A F2RL1 GLT8D2 UNC13C
BLTP2 ZFYVE1 ACOT2 TATDN2 CKAP5 NID1 SLC5A7 EGFR OR10S1 IL36G SPEG ELN TTLL7 HELLS OCA2 SRRT TRIM36 ARHGEF25 ATRNL1 NFAT5 PLD4 SUN5 RUSC2 RYR2 TAS1R2
SCFD2 TBC1D1 UNC5D ZSWIM6 SPTBN5 POTEM FAM24A GRIA3 ARFGEF3 NACAD GK2 CAPN14 FCRL2 SERINC1 NLGN4X OR2L13 GBX1 PRR14L NRXN1 PHETA1 CEL PLCB1 ADGRA2 CEP290 ADAMTS5
FIGNL1 ASIC3 POF1B ZNF99 PAPPA RAD21 SSUH2 C4B UGT1A7 CLDN24 C2CD3 CLSTN1 UNC5A ZNF844 PIWIL4 ADCK1 EML4 NFASC ZNF146 ARL13B HLA-C ACIN1 GRIA1 SAMD9L TRIM64B
CAP1 ATP1B4 TUBA3C OR5W2 IDUA UBQLN2 IGLL1 OBSCN PTCH2 HLA-B KRTAP4-6 USH2A LEKR1 AKAP13 TP53 ABT1 VPS45 HPS1 FNBP1L KDM4D APBA1 CAPN7 UBE3A IL4R GRM1
CNTN5 MUC19 INF2 TRIM8 SLC38A8 NCR2 IGF2R DPP6 SLITRK3 AGTPBP1 SOX7 NUTM2G PLPP4 GRID1 EPB41 GATAD2A ANKRD36C PCLO LRRC8C CLIP2 POTEG TRPM8 MYH3 LBX1 PTCD3
DNAH1 FLG OR2AJ1 UNKL OR11L1 ALDH9A1 CRIM1 ADAM32 PDE8A GRM6 FCRLA EXOC5 KCNJ5 GALNT15 CCDC144A EYA1 DRC1 ARL6IP1 LRRC8D DPYD TBX20 CCDC88B DHX36 DDX11 KCNAB1
AMIGO2 PCDH17 HARS2 WDR35 OR9I1 SLC32A1 LSS MMP16 TRIM49B NEFM PGAM2 SLC9A2 PKD1L1 EXOC3 ITPRIPL1 KIF3A FLNC BGN NLRP10 FAM184A ZNF850 KCTD3 PAPOLG USP29 PTCH1
MPDZ ARIH2 GUCY2C SLC25A47 ZNF433 TTC3 ACOT4 MYO18B ELAC2 KCTD17 LSAMP UGT2A1 FJX1 LRRN3 VEGFA DNAH5 PNPLA6 CLCNKA RGS20 PPAN-P2RY11 PODXL N4BP2 GBP7 TTN PDE1A
DLK1 P2RY11 RRBP1 APLP2 ARHGAP26 MYO9B TENM1 CDH23 SH3YL1 MACF1 FGB ADGRL2 NLRP3 LCT KLHL13 SLC47A1 LRP6 LIPI FRMPD3 TENM2 GNE SALL2 MAP7D1 TMCC1 BTN2A2
LDLRAD1 TNNI3K MORC4 TASOR AHNAK IFI27L1 PITPNM3 ZMIZ2 SAXO6 SH3RF3 SLCO1B1 RALGAPA2 VILL KDM5B TNKS2 ADAMTS3 CIITA CSMD2
